microRNA set: OTOR
Species: Homo sapiens
Database: miEAA, miRTarBase mature

microRNAs (1):
- hsa-miR-335-5p
